# short estrus

Organism: Mus musculus
Source: Mouse Genome Informatics, Mammalian Phenotype annotations of single-gene genotypes

decrease in the length of the estrous phase of the estrous cycle in female animals

Genes whose perturbation gives this phenotype (9):
- Bmi1 (Bmi1 proto-oncogene, polycomb ring finger): Bmi1<tm1Brn>/Bmi1<tm1Brn> PMID:30906217
- Cbs (cystathionine beta-synthase): Cbs<tm1Unc>/Cbs<tm1Unc> PMID:16984962
- Grem2 (gremlin 2, DAN family BMP antagonist): Grem2<em1Stpg>/Grem2<em1Stpg> PMID:34333627
- Hoxa5 (homeobox A5): Hoxa5<tm1Rob>/Hoxa5<tm1Rob> PMID:22315454
- Mirc33: Mirc33<em1Smoc>/Mirc33<em1Smoc> PMID:34135859
- Nhlh2 (nescient helix loop helix 2): Nhlh2<tm1Irk>/Nhlh2<tm1Irk> PMID:15465527
- Nr2c2 (nuclear receptor subfamily 2, group C, member 2): Nr2c2<tm1Chc>/Nr2c2<tm1Chc> PMID:18174360
- Timp1 (tissue inhibitor of metalloproteinase 1): Timp1<tm1Pds>/Timp1<tm1Pds> PMID:10952938
- Tnfaip3 (tumor necrosis factor, alpha-induced protein 3): Tnfaip3<m1Apb>/Tnfaip3<m1Apb> PMID:35464428

Identifier: MP:0009018
Synonyms: decreased estrous phase duration; short estrous; short oestrous
Parent terms: is a abnormal estrus
